microRNA set: chr10 128382838 128388900
Species: Mus musculus
Database: miEAA, miRBase Cluster precursor

microRNAs (2):
- mmu-mir-6914
- mmu-mir-6915
